microRNA set: CNPY3
Species: Homo sapiens
Database: miEAA, NPInter mature

microRNAs (30):
hsa-miR-10a-3p hsa-miR-10b-3p hsa-miR-1193 hsa-miR-1200 hsa-miR-1256 hsa-miR-1289 hsa-miR-1321 hsa-miR-16-1-3p hsa-miR-185-3p hsa-miR-1913 hsa-miR-2277-3p hsa-miR-298 hsa-miR-3126-3p hsa-miR-3150a-3p hsa-miR-3169 hsa-miR-3184-5p hsa-miR-3185 hsa-miR-3198 hsa-miR-324-3p hsa-miR-423-3p hsa-miR-424-3p hsa-miR-4281 hsa-miR-4309 hsa-miR-502-3p hsa-miR-571
hsa-miR-601 hsa-miR-602 hsa-miR-744-3p hsa-miR-922 hsa-miR-92b-3p
